Organism: Danio rerio
Source: ZFIN single-gene phenotypes, by affected structure or process
Aspect: biological process

Genes whose perturbation gives this phenotype (1):
- pomca (proopiomelanocortin a): (disrupted) pomca<ihb408/ihb408> ZDB-PUB-190627-11

Further genes annotated to more specific terms (3):
hes4, nr3c1, sacs

Phenotype: background adaptation
Any process in which an organism changes its pigmentation (lightening in response to a brighter environment or darkening in response to a dimmer environment) in response to a change in light intensity.
Identifier: GO:0120302
Parent terms: is a response to light intensity; is a regulation of pigmentation
Child terms with annotated genes: visually-mediated background adaptation (3)
